Gene set: KKU-213
Species: Homo sapiens
Database: Enrichr library DepMap CRISPR GeneDependency CellLines 2023
Set type: genes whose CRISPR knockout reduces the fitness of a cancer cell line
Resource: https://depmap.org/

Genes (451):
ADAT2, ADAT3, AIFM1, AKT2, ALG5, ALG8, ANKRD17, ANKRD49, APC, AQP7, ARHGEF7, ARID2, ARL13B, ARL4D, ARMC10, ARPC2, ASCC3, ASNS, ATP6V0E1, ATXN2L, AVEN, BAZ1B, BCAR3, BET1, BGLAP,
BIRC2, BLTP2, BRAT1, BRD2, BRD7, BRI3, BRMS1, BTAF1, C18ORF21, C1D, C1QTNF4, C2orf68, C9orf78, CA5A, CACNB3, CACYBP, CAPS, CARM1, CASC3, CASTOR2, CBLL1, CCDC43, CCDC6, CD151, CD276,
CD2BP2, CDC25A, CDK2AP2, CDK6, CELF1, CEPT1, CHTF18, CHTF8, CIAO2A, CIT, CKS2, CLCC1, CMIP, CMTR2, CNOT11, CNOT2, CNOT9, CNPY2, COG4, COG5, COG6, COG7, COP1, CPAMD8, CRYGD,
CSH2, CST6, CTAGE9, CTNNA1, CTXN1, CUL2, CWC25, CXCL2, DDA1, DEPDC1, DET1, DGKD, DICER1, DNAJB6, DNLZ, DOCK5, DOCK6, DOLPP1, DPH1, DPH2, DPH6, DPM2, DPM3, DRAP1, DRG1,
DUXA, EDC4, EFNA3, EFR3A, EHD1, EHMT2, EIF2AK4, EIF3L, EIF4E2, EIF5B, ELOF1, EMC1, ENDOG, ENO1, EPOP, ESCO2, EXOC8, FADD, FAF2, FAM219A, FAM50A, FASN, FEM1B, FERMT1, FGFBP3,
FGFR1OP2, FIS1, FOSL1, GATAD2A, GCN1, GGCX, GGN, GJA3, GMNN, GOLGA2, GOLGA8M, GOLGA8N, GOLT1B, GPATCH8, GRK2, H2AC21, H2AC8, H2BC26, HAO2, HAPLN2, HAPLN4, HK2, HNRNPA0, HNRNPA1, HNRNPA1L2,
HNRNPR, HSD17B12, HSF1, HSPA13, ICE2, IDH3A, IGF1R, ILK, IMMT, INHBE, INS, INTS14, IQGAP3, IREB2, IRS2, IST1, ISYNA1, ITGA3, ITGAV, ITGB1, JAK1, JMJD6, JUNB, KAT7, KATNB1,
KCNK4, KCNK7, KCTD10, KDM5C, KDM8, KHSRP, KIAA1143, KIF14, KIFBP, KLF4, KLF5, KLF7, KPNA2, KRAS, KRT33A, KRTAP10-9, KRTCAP2, LACTB, LAMTOR4, LIMD2, LIN9, LLPH, LSM12, LST1, LUC7L2,
MANF, MAP3K7, MAP4K2, MAPKAP1, MARK2, MATR3, MBTD1, MBTPS2, MED10, MED19, MED23, MED24, MEMO1, METTL15, METTL23, MEX3A, MICOS10, MIOS, MIX23, MOGS, MRE11, MRPL11, MRPL14, MRPL16, MRPL18,
MRPL19, MRPS18B, MRPS26, MRPS27, MRPS28, MRPS35, MRPS6, MRPS7, MSL1, MTA2, MUC20, MYL6, MZT2A, NAA30, NAA35, NACA2, NACC1, NASP, NCKAP1, NCOA5, NDE1, NDUFV1, NFATC2IP, NFE2L3, NFKBIE,
NIPBL, NISCH, NME2, NR2C2AP, NSMCE1, NSMCE2, NUDT8, OLA1, OLFML3, OR4C46, OR6C6, OR7G2, OST4, PAGR1, PAXIP1, PCNX3, PDCD5, PDCD6IP, PDCL3, PDS5A, PHF12, PI4KB, PIAS1, PIGH, PIGM,
PIK3CA, PITRM1, POC1A, POLQ, POLR1G, PPHLN1, PPIH, PPP2R2A, PPP2R5B, PRADC1, PRCC, PRDX2, PRKACA, PRKRIP1, PRRC2A, PRUNE1, PSMG1, PSRC1, PTAR1, PTDSS1, PTK2, PTPN1, PUM2, PYGM, PYM1,
QRSL1, RAB10, RAB6A, RAD23A, RANBP1, RAPGEF1, RAPGEFL1, RAPH1, RARS2, RASGRP2, RBM12, RBM18, RBM33, RBM5, RELA, REV1, RGP1, RHOA, RHPN1, RICTOR, RMND5A, RNF31, RNF40, RNF41, RPRD1B,
RPUSD4, RRAGA, RRAGC, RSRC2, RSU1, RTRAF, S100A11, SAMD4B, SAP130, SBK1, SCGB2A1, SCYL1, SDHAF2, SELENOI, SEMA4B, SERF2, SETD2, SETD5, SETDB1, SHLD2, SINHCAF, SIX1, SKIC3, SLC35B2, SLC38A2,
SLC39A10, SLIRP, SMS, SNAP29, SNRNP48, SNRPA, SNX32, SOWAHC, SP1, SP2, SPAG5, SPATA31A7, SPCS1, SPNS1, SRC, SRSF9, SSR2, STAG2, STAMBP, STARD7, STAT3, STEEP1, STRIP1, STT3A, STX4,
SUGP2, SUZ12, TACC3, TADA2A, TAF1D, TBL1XR1, TCERG1, TEFM, TFAP4, THRAP3, TIAL1, TIMM8A, TIPARP, TIPRL, TLN1, TM7SF2, TMEM167A, TMEM50B, TNPO1, TOX4, TP63, TPRKB, TRAF2, TRAPPC13, TRIM45,
TRIM46, TRIP13, TRIR, TRMT6, TSEN34, TSHB, TTC9C, TUBB4B, TWF1, UBAP2L, UBE2G2, UBE2H, UBE2S, UBIAD1, UCHL5, UGP2, UNC45A, UNC50, UQCC3, USE1, USF2, USP1, VCL, VEZT, VPS16,
VPS45, VPS4A, VPS4B, VPS52, VPS53, VPS54, VTI1B, WDR26, WDR48, WWTR1, XIAP, XRCC1, YME1L1, YWHAG, ZC3H4, ZFC3H1, ZFX, ZMYND8, ZNF638, ZNF658, ZNF687, ZNHIT1, ZNRD2, ZRANB2, ZW10,
ZZZ3
